# positive regulation of T cell migration

Organism: Danio rerio
Source: Gene Ontology annotations
Aspect: biological process
Evidence codes: IBA biological aspect of ancestor

Any process that activates or increases the frequency, rate or extent of T cell migration.

Genes annotated directly (2):
- dock8 (dedicator of cytokinesis 8): involved in, IBA
- zgc:153759 (zgc:153759): involved in, IBA

Further genes annotated to more specific terms (1):
- stk39 (serine threonine kinase 39)

Identifier: GO:2000406
Synonyms: positive regulation of T lymphocyte migration; positive regulation of T-cell migration; positive regulation of T-lymphocyte migration
Parent terms: is a positive regulation of lymphocyte migration; is a regulation of T cell migration
Regulates: positively regulates T cell migration
Child terms with annotated genes: positive regulation of T cell chemotaxis (1)
